Gene set: 12714683-Table6
Species: Homo sapiens
Database: Harmonizome dataset GeneSigDB Published Gene Signatures
Study: PMID:12714683
Link: http://genesigdb.org/genesigdb/signaturedetail.jsp?signatureId=12714683-Table6
Set type: PubMedID
Association: gene-PubMedID associations by PubMedID of publication reporting gene signature
Measurement: association by data aggregation

Genes (27):
- MCM6 (minichromosome maintenance complex component 6)
- CKS2 (CDC28 protein kinase regulatory subunit 2)
- NUSAP1 (nucleolar and spindle associated protein 1)
- TACC3 (transforming acidic coiled-coil containing protein 3)
- CENPA (centromere protein A)
- HJURP (Holliday junction recognition protein)
- LMNB2 (lamin B2)
- ESPL1 (extra spindle pole bodies like 1, separase)
- RRM2 (ribonucleotide reductase regulatory subunit M2)
- CKS1B (CDC28 protein kinase regulatory subunit 1B)
- PBK (PDZ binding kinase)
- CCNA2 (cyclin A2)
- ANLN (anillin, actin binding protein)
- PLK1 (polo like kinase 1)
- UBE2C (ubiquitin conjugating enzyme E2 C)
- DTYMK (deoxythymidylate kinase)
- CDC25C (cell division cycle 25C)
- RTN4 (reticulon 4)
- CDKN3 (cyclin dependent kinase inhibitor 3)
- CENPO (centromere protein O)
- CLIC1 (CLIC family member 1)
- MELK (maternal embryonic leucine zipper kinase)
- TOP2A (DNA topoisomerase II alpha)
- PNP (purine nucleoside phosphorylase)
- IDH2 (isocitrate dehydrogenase (NADP(+)) 2)
- CDCA8 (cell division cycle associated 8)
- CDCA3 (cell division cycle associated 3)
